eukaryotic translation initiation factor 3 complex
Bos taurus, Gene Ontology annotations

A complex of several polypeptides that plays at least two important roles in protein synthesis: First, eIF3 binds to the 40S ribosome and facilitates loading of the Met-tRNA/eIF2.GTP ternary complex to form the 43S preinitiation complex. Subsequently, eIF3 apparently assists eIF4 in recruiting mRNAs to the 43S complex. The eIF3 complex contains five conserved core subunits, and may contain several additional proteins; the non-core subunits are thought to mediate association of the complex with specific sets of mRNAs.

Identifier: GO:0005852
Synonyms: eIF-3; eIF3
Parent terms: is a protein-containing complex; part of cytoplasm
Child terms with annotated genes: eukaryotic translation initiation factor 3 complex, eIF3e (1); eukaryotic translation initiation factor 3 complex, eIF3m (7)
Aspect: cellular component
Evidence codes: IBA biological aspect of ancestor; IEA electronic annotation; ISS sequence or structural similarity

Genes annotated directly (5):
- EIF3A (eukaryotic translation initiation factor 3 subunit A): part of, IEA
- EIF3E (eukaryotic translation initiation factor 3 subunit E): part of, IEA; ISS
- EIF3F (eukaryotic translation initiation factor 3 subunit F): part of, IEA
- EIF3I (eukaryotic translation initiation factor 3 subunit I): part of, IEA; ISS
- EIF3M (eukaryotic translation initiation factor 3 subunit M): part of, IEA; IBA

Genes annotated directly: part of, IEA; ISS; IBA (8):
- EIF3CL (eukaryotic translation initiation factor 3, subunit C-like)
- EIF3D (eukaryotic translation initiation factor 3 subunit D)
- EIF3H (eukaryotic translation initiation factor 3 subunit H)
- EIF3G (eukaryotic translation initiation factor 3 subunit G)
- EIF3J (eukaryotic translation initiation factor 3 subunit J)
- EIF3K (eukaryotic translation initiation factor 3 subunit K)
- EIF3L (eukaryotic translation initiation factor 3 subunit L)
- EIF3B (eukaryotic translation initiation factor 3 subunit B)
